Disease: maple syrup urine disease type IB
Species: Rattus norvegicus
Database: Alliance of Genome Resources disease annotations
Description: A maple syrup urine disease that is characterized by mental and physical retardation, feeding problems, and a maple syrup odor to the urine and that has material basis in homozygous or compound heterozygous mutation in the BCKDHB gene, which encodes a subunit of the branched-chain alpha-keto acid dehydrogenase complex (BCKDC), on chromosome 6q14.
Identifier: DOID:0061206
Synonyms: BCKDHB-related condition; BCKDHB-RELATED DISORDERS; MAPLE SYRUP URINE DISEASE, CLASSIC, TYPE IB; maple syrup urine disease, type 1B; MSUD1B
Parent terms: is a autosomal recessive disease; is a maple syrup urine disease
Evidence codes: IEA electronic annotation

Associated genes (1):
- Bckdhb (branched chain keto acid dehydrogenase E1 subunit beta): implicated via orthology, IEA based on BCKDHB (Hsa), Bckdhb (Mmu)
